GO term: transition metal ion transport
Species: Saccharomyces cerevisiae S288C
Database: Gene Ontology annotations
Description: The directed movement of transition metal ions into, out of or within a cell, or between cells, by means of some agent such as a transporter or pore. A transition metal is an element whose atom has an incomplete d-subshell of extranuclear electrons, or which gives rise to a cation or cations with an incomplete d-subshell. Transition metals often have more than one valency state. Biologically relevant transition metals include vanadium, manganese, iron, copper, cobalt, nickel, molybdenum and silver.
Identifier: GO:0000041
Synonyms: transition metal transport
Parent terms: is a metal ion transport
Child terms with annotated genes: cobalt ion transport (2); copper ion transport (19); iron ion transport (40); manganese ion transport (9); zinc ion transport (10); cadmium ion transport (5)
Aspect: biological process
Evidence codes: IEA electronic annotation

Genes annotated directly (2):
- FRE6 (putative ferric-chelate reductase): involved in, IEA
- FRE1 (ferric/cupric-chelate reductase): involved in, IEA

Further genes annotated to more specific terms (65):
- YKE4 (Zn(2+) transporter YKE4)
- SMF2 (divalent metal ion transporter SMF2)
- AAC3 (ADP/ATP carrier protein AAC3)
- AIM14 (putative metalloreductase)
- ZRT1 (high-affinity Zn(2+) transporter ZRT1)
- FRE2 (ferric/cupric-chelate reductase)
- ENB1 (Enb1p)
- FRE8 (putative ferric-chelate reductase)
- GEX2 (glutathione exchanger)
- FRE4 (ferric-chelate reductase)
- FET5 (ferroxidase FET5)
- SMF3 (putative divalent metal ion transporter SMF3)
- GEX1 (glutathione exchanger)
- GMC1 (putative oxidoreductase)
- CTR3 (high-affinity Cu transporter CTR3)
- MSC2 (metal cation transporter MSC2)
- ARN2 (siderophore transporter)
- COT1 (metal cation transporter COT1)
- MGM1 (dynamin-related GTPase MGM1)
- ZRG17 (Zn(2+) transporter ZRG17)
- CTR2 (low-affinity Cu transporter)
- GEM1 (ERMES complex Ca(2+)-binding regulatory GTPase GEM1)
- MRS4 (Fe(2+) transporter)
- ARN1 (siderophore transporter)
- CTR1 (high-affinity Cu transporter CTR1)
- AAC1 (ADP/ATP carrier protein AAC1)
- HIP1 (histidine permease)
- ATM1 (ATP-binding cassette Fe/S cluster precursor transporter ATM1)
- DNM1 (dynamin-related GTPase DNM1)
- FET3 (ferroxidase FET3)
- PUG1 (Pug1p)
- QDR2 (cation transporter)
- ATX2 (Mn(2+) transporter ATX2)
- DAP1 (Dap1p)
- BPT1 (ATP-binding cassette bilirubin transporter BPT1)
- COX17 (copper metallochaperone COX17)
- CCC1 (Ccc1p)
- TDH3 (glyceraldehyde-3-phosphate dehydrogenase (phosphorylating) TDH3)
- FET4 (Fet4p)
- FRE7 (putative ferric-chelate reductase)
- PHO84 (phosphate transporter PHO84)
- ZRC1 (Zn(2+) transporter ZRC1)
- ZRT2 (low-affinity Zn(2+) transporter ZRT2)
- ZRT3 (Zn(2+) transporter ZRT3)
- PET9 (ADP/ATP carrier protein PET9)
- FRE3 (ferric-chelate reductase)
- FIT3 (Fit3p)
- MRS3 (Fe(2+) transporter)
- YOR1 (ATP-binding cassette transporter YOR1)
- PCA1 (cation-transporting P-type ATPase PCA1)
- CCS1 (copper chaperone CCS1)
- PMR1 (Ca(2+)/Mn(2+)-transporting P-type ATPase PMR1)
- ATX1 (copper metallochaperone ATX1)
- PIC2 (Cu/Pi carrier)
- YCF1 (ATP-binding cassette glutathione S-conjugate transporter YCF1)
- SOD1 (superoxide dismutase SOD1)
- SMF1 (divalent metal ion transporter SMF1)
- GDT1 (putative ribosome biosynthesis protein GDT1)
- SIT1 (siderophore transporter)
- FRE5 (putative ferric-chelate reductase)
- FTH1 (Fth1p)
- FTR1 (high-affinity iron permease FTR1)
- FIT2 (Fit2p)
- CCC2 (Cu(2+)-transporting P-type ATPase CCC2)
- FIT1 (Fit1p)
